Organism: Homo sapiens
Source: Harmonizome dataset GeneSigDB Published Gene Signatures
Set type: PubMedID
Association: gene-PubMedID associations by PubMedID of publication reporting gene signature
Measurement: association by data aggregation

Genes (95):
ADA, ADNP, ARFGEF2, ATP5F1E, ATP9A, ATRN, BMP7, CBFA2T2, CDC25B, CDS2, CEBPB, CRLS1, CRNKL1, CST3, CYP24A1, DEFB123, DNMT3B, DPM1, DSTN, DTD1, EDN3, FAM209B, FLRT3, GNAS, HAO1,
HCK, HNF4A, IDH3B, ITCH, KCNB1, KCNG1, L3MBTL1, LSM14B, MAFB, MAPRE1, MKKS, MOCS3, MTG2, NANP, NCOA3, NCOA6, NFATC2, NSFL1C, OSER1, PCMTD2, PCNA, PDYN, PHF20, PI3, PIGT,
PKIG, PLCB1, PLTP, PPP1R16B, PPP1R3D, PRNP, PSMA7, PTGIS, PTK6, PTPN1, PTPRA, PYGB, RAB5IF, RAE1, RALGAPB, RASSF2, RBM12, RNF114, RNF24, ROMO1, RPS21, SDCBP2, SEC23B, SEMG1, SEMG2,
SIRPA, SLC13A3, SLC23A2, SLC35H1, SLPI, SNTA1, SOX12, SPATA2, SPO11, SRC, STK35, STK4, STX16, TCEA2, TCFL5, UBOX5, XRN2, ZMYND8, ZNF217, ZSWIM1

Gene set: 15701848-Table2
Study: PMID:15701848
Link: http://genesigdb.org/genesigdb/signaturedetail.jsp?signatureId=15701848-Table2
